# metal metabolism disorder

Organism: Rattus norvegicus
Source: Alliance of Genome Resources disease annotations
Evidence codes: IEA electronic annotation

An inherited metabolic disorder that involves metabolic disturbances in the processing or distribution of dietary minerals.

Associated genes (5):
- Atp7a (ATPase copper transporting alpha): implicated via orthology, IEA based on ATP7 (Dme), ATP7A (Hsa)
- Atp7b (ATPase copper transporting beta): implicated via orthology, IEA based on ATP7 (Dme)
- Bloc1s1 (biogenesis of lysosomal organelles complex-1, subunit 1): implicated via orthology, IEA based on Blos1 (Dme)
- Dtnbp1 (dystrobrevin binding protein 1): implicated via orthology, IEA based on Dysb (Dme)
- Trpm6 (transient receptor potential cation channel, subfamily M, member 6): implicated via orthology, IEA based on TRPM6 (Hsa)

Further genes annotated to more specific terms (68):
Fam111al1, Slc31a2, Slc39a14, Gphn, Rragd, Hjv, Alpl, Fgf23, Fam20c, Smpd1, Kcnj2, Osgep, Anxa5, Fxyd2, Bmp2, Cnnm2, B2m, Scnn1b, Amelx, Pth, Bglap, Slc34a3, Casr, Tfr2, Fth1,
Alas2, Fbxw11, Gnas, Hfe, Scn4a, Hmgcr, Pstpip1, Kcne3, Egf, Mocs1, Dmp1, Alpp, Cyp27b1, Scnn1g, Btrc, Mocs3, Phex, Cldn16, Tubb1, Hamp, Slc30a10, Alad, Cldn19, Tf, Akp3,
Slc34a1, Cp, Fgf2, Stx16, Fam111a, Cacna1s, Clcn5, Pthlh, Gna11, Lox, Fth1-ps5, Slc39a4, Slc40a1, Alpi, Tnf, Mocs2, Scnn1a, Hmox1

Identifier: DOID:896
Synonyms: inborn metal metabolism disorder; Metal Metabolism, Inborn Error; Metal Metabolism, Inborn Errors
Parent terms: is a inherited metabolic disorder
Child terms with annotated genes: acrodermatitis enteropathica (1); atransferrinemia (1); primary hypomagnesemia (8); hypermanganesemia with dystonia (2); autosomal dominant hypocalcemia (7); molybdenum cofactor deficiency (4); occipital horn syndrome (2); familial periodic paralysis (8); hypophosphatasia (4); Menkes disease (5); hemochromatosis (13); pseudohypoparathyroidism (3); Wilson disease (8); Hyperzincemia and Hypercalprotectinemia (1); Familial Hypophosphatemia (8)
